congenital disorder of glycosylation type IIq
Homo sapiens, Rat Genome Database disease ontology annotations

A congenital disorder of glycosylation type II that has material basis in an autosomal recessive mutation of the COG2 gene on chromosome 1q42.2.

Identifier: DOID:0070269
Synonyms: CDG2Q; CDG IIq; CDGIIq; COG2-CDG; COG2-related congenital disorder of glycosylation; congenital disorder of glycosylation type 2Q
Parent terms: is a congenital disorder of glycosylation type II; is a autosomal recessive disease
Evidence codes: IAGP association of genotype and phenotype

Genes annotated directly (1):
- COG2 (component of oligomeric golgi complex 2): IAGP from ClinVar; IAGP from OMIM; IAGP from ClinVar PMID:17576681; 3 more
